TRIAMCINOLONE ACETONIDE
Homo sapiens, DSigDB

Evidence: ChEMBL activity

Targets (1):
- NFE2L2 (NFE2 like bZIP transcription factor 2): Potency 4.1 nM
